PMC2799977__F2
Homo sapiens, Harmonizome dataset PFOCR Pathway Figure Associations 2024

TLR signaling upon intrinsic cellular defenses (Pathway Figure Optical Character Recognition, )

Study: PMC2799977
Link: https://pfocr.wikipathways.org/figures/PMC2799977__F2.html
Set type: pathway
Association: protein-pathway associations extracted from figures in published literature
Measurement: association by literature curation

Genes (17):
- IL1B (interleukin 1 beta)
- IRAK2 (interleukin 1 receptor associated kinase 2)
- IRF3 (interferon regulatory factor 3)
- IRF5 (interferon regulatory factor 5)
- IRF7 (interferon regulatory factor 7)
- MYD88 (MYD88 innate immune signal transduction adaptor)
- TBK1 (TANK binding kinase 1)
- TLR1 (toll like receptor 1)
- TLR2 (toll like receptor 2)
- TLR3 (toll like receptor 3)
- TLR6 (toll like receptor 6)
- TLR7 (toll like receptor 7)
- TLR8 (toll like receptor 8)
- TLR9 (toll like receptor 9)
- TRAF3 (TNF receptor associated factor 3)
- TRAF6 (TNF receptor associated factor 6)
- TRAK1 (trafficking kinesin protein 1)
